# nisoldipine

Organism: Homo sapiens
Source: DSigDB
Evidence: ChEMBL activity

Targets (6):
- CYP3A4 (cytochrome P450 family 3 subfamily A member 4)
- EHMT2 (euchromatic histone lysine methyltransferase 2): Potency 11220.2 nM
- CYP2D6 (cytochrome P450 family 2 subfamily D member 6 (gene/pseudogene))
- CYP2C9 (cytochrome P450 family 2 subfamily C member 9)
- CYP2C19 (cytochrome P450 family 2 subfamily C member 19)
- CYP1A2 (cytochrome P450 family 1 subfamily A member 2)
